Organism: Homo sapiens
Source: Enrichr library lncHUB lncRNA Co-Expression
Set type: genes whose expression correlates most with the named gene across public RNA-seq samples
Resource: https://amp.pharm.mssm.edu/lnchub/

Genes (100):
- ACSS3 (acyl-CoA synthetase short chain family member 3)
- ANKDD1B (ankyrin repeat and death domain containing 1B)
- ANO10 (anoctamin 10)
- ARL6 (ARF like GTPase 6)
- ATP6AP2 (ATPase H+ transporting accessory protein 2)
- ATP6V0A4 (ATPase H+ transporting V0 subunit a4)
- ATP6V0D2 (ATPase H+ transporting V0 subunit d2)
- ATP6V1A (ATPase H+ transporting V1 subunit A)
- ATP6V1B1 (ATPase H+ transporting V1 subunit B1)
- ATP6V1D (ATPase H+ transporting V1 subunit D)
- ATP6V1G3 (ATPase H+ transporting V1 subunit G3)
- AUH (AU RNA binding methylglutaconyl-CoA hydratase)
- AVPR1A (arginine vasopressin receptor 1A)
- BSND (barttin CLCNK type accessory subunit beta)
- C4orf36 (chromosome 4 open reading frame 36)
- C4orf51 (chromosome 4 open reading frame 51)
- CA12 (carbonic anhydrase 12)
- CLCNKB (chloride voltage-gated channel Kb)
- CLDN8 (claudin 8)
- CLNK (cytokine dependent hematopoietic cell linker)
- COX7B (cytochrome c oxidase subunit 7B)
- CR1L (complement C3b/C4b receptor 1 like)
- DEFB1 (defensin beta 1)
- DMRT2 (doublesex and mab-3 related transcription factor 2)
- DUSP15 (dual specificity phosphatase 15)
- ERP27 (endoplasmic reticulum protein 27)
- FGF9 (fibroblast growth factor 9)
- FOXI1 (forkhead box I1)
- FOXI2 (forkhead box I2)
- FXYD2 (FXYD domain containing ion transport regulator 2)
- FXYD6-FXYD2 (FXYD6-FXYD2 readthrough)
- GABARAPL1 (GABA type A receptor associated protein like 1)
- GALNT17 (polypeptide N-acetylgalactosaminyltransferase 17)
- GCOM1 (GCOM1, MYZAP-POLR2M combined locus)
- GPAT3 (glycerol-3-phosphate acyltransferase 3)
- GPRC6A (G protein-coupled receptor class C group 6 member A)
- HEPACAM2 (HEPACAM family member 2)
- HSD11B2 (hydroxysteroid 11-beta dehydrogenase 2)
- INPP5J (inositol polyphosphate-5-phosphatase J)
- INSYN1 (inhibitory synaptic factor 1)
- KATNAL2 (katanin catalytic subunit A1 like 2)
- KIF13B (kinesin family member 13B)
- KIF21A (kinesin family member 21A)
- KLHL3 (kelch like family member 3)
- KLK15 (kallikrein related peptidase 15)
- KRTAP5-8 (keratin associated protein 5-8)
- LAMB4 (laminin subunit beta 4)
- LIN7A (lin-7 cell polarity scaffold A)
- LOC107983987 (small integral membrane protein 34B)
- LRIT3 (leucine rich repeat, Ig-like and transmembrane domains 3)
- LRRC14B (leucine rich repeat containing 14B)
- MOB1B (MOB kinase activator 1B)
- MUC20 (mucin 20, cell surface associated)
- MYO1H (myosin IH)
- MYZAP (myocardial zonula adherens protein)
- NKX6-1 (NK6 homeobox 1)
- NR3C2 (nuclear receptor subfamily 3 group C member 2)
- NSUN7 (NOP2/Sun RNA methyltransferase family member 7)
- ODAD3 (outer dynein arm docking complex subunit 3)
- OGDHL (oxoglutarate dehydrogenase L)
- OR1L8 (olfactory receptor family 1 subfamily L member 8)
- OXCT1 (3-oxoacid CoA-transferase 1)
- PACRG (parkin coregulated)
- PCNX4 (pecanex 4)
- PLA2G4F (phospholipase A2 group IVF)
- PLCG2 (phospholipase C gamma 2)
- PLEKHB2 (pleckstrin homology domain containing B2)
- PPARGC1A (PPARG coactivator 1 alpha)
- PRKAG2 (protein kinase AMP-activated non-catalytic subunit gamma 2)
- PTGER3 (prostaglandin E receptor 3)
- PVALB (parvalbumin)
- PXK (PX domain containing serine/threonine kinase like)
- RHBG (Rh family B glycoprotein)
- RHCG (Rh family C glycoprotein)
- RNF152 (ring finger protein 152)
- RTP2 (receptor transporter protein 2)
- SCIN (scinderin)
- SLC16A7 (solute carrier family 16 member 7)
- SLC43A2 (solute carrier family 43 member 2)
- SLC4A1 (solute carrier family 4 member 1 (Diego blood group))
- SLC4A9 (solute carrier family 4 member 9)
- SMIM34 (small integral membrane protein 34)
- SMIM5 (small integral membrane protein 5)
- STAP1 (signal transducing adaptor family member 1)
- SYT17 (synaptotagmin 17)
- TANGO2 (transport and golgi organization 2 homolog)
- TBC1D1 (TBC1 domain family member 1)
- TBC1D14 (TBC1 domain family member 14)
- TFCP2L1 (transcription factor CP2 like 1)
- THSD7A (thrombospondin type 1 domain containing 7A)
- TIMD4 (T cell immunoglobulin and mucin domain containing 4)
- TMEM101 (transmembrane protein 101)
- TMEM116 (transmembrane protein 116)
- TMEM213 (transmembrane protein 213)
- TMEM38A (transmembrane protein 38A)
- TMEM61 (transmembrane protein 61)
- TMPRSS7 (transmembrane serine protease 7)
- TRIM50 (tripartite motif containing 50)
- UBE2Q2P16 (UBE2Q2 pseudogene 16)
- ZDHHC23 (zDHHC palmitoyltransferase 23)

Set: LINC00307
